Organism: Homo sapiens
Source: Enrichr library Rare Diseases GeneRIF Gene Lists
Set type: genes associated with a disease
Resource: https://www.ncbi.nlm.nih.gov/gene/about-generif

Genes (9):
SLC25A15, MCCC2, MCCC1, CPT1A, CPT2, HADHA, SLC22A5, DPYD, ACAD9

Gene list: Reye syndrome
